Organism: Homo sapiens
Source: LncTarD

Positively regulated targets (1):
- PIK3CA (phosphatidylinositol-4,5-bisphosphate 3-kinase catalytic subunit alpha): Esophagus squamous cell carcinoma, ceRNA(miR-490-5p), cell proliferation(+);cell invasion(+); PMID 31754291

Regulator (lncRNA or gene): XLOC_001659
